regulation of cardiac muscle cell action potential
Danio rerio, Gene Ontology annotations

Any process that modulates the frequency, rate or extent of action potential creation, propagation or termination in a cardiac muscle cell. This typically occurs via modulation of the activity or expression of voltage-gated ion channels.

Identifier: GO:0098901
Parent terms: is a regulation of action potential
Regulates: regulates cardiac muscle cell action potential
Aspect: biological process
Evidence codes: IMP mutant phenotype

Genes annotated directly (2):
- popdc1 (popeye domain cAMP effector 1): acts upstream of or within, IMP PMID:38689644
- tmem161b (transmembrane protein 161B): involved in, IMP PMID:33597309
